soluble molecule recognition
Danio rerio, Gene Ontology annotations

The recognition of soluble molecules in the environment.

Identifier: GO:0009995
Parent terms: is a detection of chemical stimulus
Aspect: biological process
Evidence codes: IDA direct assay

Genes annotated directly (1):
- taar13c (trace amine associated receptor 13c): acts upstream of or within, IDA PMID:27323929
